Organism: Homo sapiens
Source: Harmonizome dataset DepMap CRISPR Gene Dependency
Set type: cell line
Association: gene-cell line associations by sensitivity of cell line to gene knockdown
Measurement: relative cell proliferation

Genes (328):
AGGF1, TGIF2LX, OR8B3, FAM174A, CBR3, RETN, MARCHF1, PRTG, METTL24, HACD4, MON1B, IFNL1, NCCRP1, CLEC18A, OR6K3, IFTAP, NUTM2F, NUDT7, HOPX, TBC1D26, IL22RA1, EXTL1, F2R, PAX1, OR5A2,
TAB1, EID2, NOX5, LNPEP, IFNL2, B9D2, CCDC38, PHGR1, ABCG1, MTFR1L, LAIR2, HTR1A, CETN1, LGALS7B, RIMKLA, DIPK1A, STX8, RNF169, GPR21, KLHL18, COL9A1, EFNA4, METTL21A, SZT2, TRNP1,
KCNE3, GCFC2, GKN1, TRIM23, KMT5C, ACE2, FOXR2, GPRASP1, DYNLT5, CPA2, CTXN2, TEX11, STK17A, SPINDOC, CWF19L1, OR2W1, CRX, CCNE1, GPR75, EID2B, KCNU1, ZNF792, TGFA, FOXG1, MAP3K7,
GZMK, ATP5IF1, MORC1, KLHL40, SLC7A7, LUZP1, GRM4, CMTM8, HYI, TMEM50A, ABHD12, HNRNPDL, WNT6, C19orf73, ABLIM1, KMO, LIN28A, KRTAP29-1, NHS, KRTAP5-6, ATG10, BST2, PLEKHG2, FBXO17, SSX3,
ADPRS, TUBB6, OR2D2, PRPF40B, PDIA5, UBFD1, SWI5, IFI44, RAB39A, ELAVL3, PRKG1, OR1Q1, CMC2, RPL10L, STAC3, PHKB, LYRM1, HTR1B, SECISBP2, FOXD4L5, PXYLP1, OR5H6, C2orf76, GATM, SLC35F2,
CD3G, RBMXL3, WDFY2, OR8U1, MT3, OR13H1, CYP4F22, RWDD1, PSG3, NAB1, TTC38, KCTD6, ZBTB3, MMP7, PCDHGB6, ANGPTL2, SULT1A1, SORD, IZUMO1, BIRC2, PANX2, SRGAP1, BLOC1S6, OR5M11, MNS1,
CRHR2, POU3F3, SPG11, CCDC160, CCDC126, TBC1D23, PLBD2, ITM2B, SUCLG2, ITGA4, GSTT2B, CAPSL, CLTA, CTF1, PLAC9, TMEM220, RDM1, KRTAP1-1, ZNF334, ARHGEF2, BRWD1, GCLM, G6PD, PF4V1, CDIP1,
ATG3, PHKA2, SNN, PAK4, CTSE, GZF1, ERCC6L, OR2AP1, SULT6B1, SPAST, MR1, NBN, MCTS1, HNRNPA3, THBS4, FKBP7, SYT13, ROPN1, ATG16L1, SIX5, H3C10, CADPS, NUDT17, SCML2, ZNF747,
CSTF2, MAP3K20, RNF19A, CHURC1, TRHDE, NKAPL, OR51B6, EXOC6B, TAF9B, NUDT15, COPRS, SLFN13, CELF1, ZNF75A, TRAF6, OR2V1, HILPDA, MSMB, TEX46, GPR17, THOP1, ARHGEF1, H3C4, PTPN4, EYA3,
IQSEC1, RAB4A, GID4, OR10A7, CXCL13, LCE1D, MGST3, CYGB, LHX4, PCMTD1, E2F3, POLR3D, USP17L13, ABRA, HMGN1, SLC35G1, EPCAM, YPEL4, NINJ1, FBXW9, DUSP8, RGL2, GYPE, SPANXB1, PLIN5,
TRIM9, SLC2A14, GCA, CPAP, TNP2, EFNA3, PABPC1L, TKFC, LAMC1, GBP2, RIN1, XAGE3, EOGT, RASEF, BHMT2, CDKN2B, TENT5B, CEACAM3, WBP2NL, GPR151, ALKAL1, P2RX7, CPLANE2, SLC7A8, MTERF2,
ING4, ASNS, C16orf89, OR5D16, LAMP1, OR4C3, FGD6, HDDC2, ZNG1A, GNA13, SATL1, SLC16A13, SMIM2, DUSP6, PROS1, REST, PRR3, CCL14, PCDHGA1, LRRIQ1, METTL26, DIABLO, C9, PTGIR, TAB2,
ADIPOQ, TEKT2, ZNF451, DMRTA1, OR10G4, TSFM, KAT14, HDIP1, ATP5MK, GATA5, MAN2B1, FAM219B, KIF20B, SNRPA, PTGER1, TAS2R14, MYADML2, AQP9, ST8SIA4, ATP9A, KRTAP4-9, FAM169A, CLDN22, ENPP5, OR4C11,
IKBKG, TAF3, CELA1

Gene list: 8MGBA
Glioblastoma cell line (Cancer Dependency Map)
Link: https://depmap.org/portal/cell_line/ACH-000137
